Organism: Mus musculus
Source: DIANA-TarBase v9 (part 2 of 2)

Targets supported by HITS-CLIP, continued:
Naa20, Naa30, Naa50, Nab1, Nab2, Nabp1, Nacc1, Nae1, Naf1, Naglu, Nagpa, Nampt, Nap1l1, Nap1l4, Napa, Narf, Nars1, Nars2, Nasp, Nat8f2, Nav1, Nav2, Nbeal1, Nbr1, Ncam1,
Ncapd3, Ncapg, Ncapg2, Ncaph, Ncaph2, Nceh1, Ncf1, Nckap1, Nckap1l, Nckap5l, Nckipsd, Ncln, Ncoa1, Ncoa2, Ncoa3, Ncoa6, Ncor1, Ncor2, Ncs1, Ndel1, Ndfip2, Ndor1, Ndrg1, Ndrg2, Ndrg3,
Ndst1, Ndufa10, Ndufa13, Ndufa9, Ndufb10, Ndufb5, Ndufs1, Ndufs7, Ndufs8, Ndufv2, Neb, Necap1, Nectin1, Nedd4, Nedd9, Nek1, Nek9, Nelfb, Neo1, Nes, Net1, Neurl4, Nexn, Nfam1, Nfat5,
Nfatc2, Nfe2l2, Nfia, Nfib, Nfic, Nfil3, Nfix, Nfkb1, Nfkb2, Nfrkb, Nfx1, Nfya, Nfyb, Nfyc, Ngly1, Nhlrc2, Nhp2, Nhsl3, Niban2, Nid1, Nin, Nip7, Nipbl, Nit1, Nkiras2,
Nktr, Nlk, Nln, Nmd3, Nme1, Nmt1, Nmt2, Nnat, Noazfp, Noc2l, Noct, Nod1, Nol10, Nol4l, Nol9, Nop14, Nop56, Nosip, Notch1, Notch2, Notch3, Npas2, Npat, Npc1, Npepps,
Nptn, Nptx1, Nr1d2, Nr1h2, Nr2c2, Nr3c1, Nr4a1, Nr4a2, Nr4a3, Nr5a1, Nr5a2, Nr6a1, Nras, Nrdc, Nrf1, Nrip1, Nrn1, Nrp2, Nsd1, Nsd2, Nsd3, Nsdhl, Nsg2, Nsmaf, Nsrp1,
Nt5c2, Ntn4, Nub1, Nucks1, Nucleolin, Nudt16l1, Nudt19, Nudt21, Nudt4, Nudt9, Nuf2, Nufip2, Numa1, Numb, Numbl, Nup107, Nup133, Nup153, Nup160, Nup188, Nup205, Nup210, Nup210l, Nup50, Nup54,
Nup58, Nup62, Nup85, Nup88, Nup93, Nup98, Nus1, Nxf1, Nxn, Nxt1, Nxt2, Oas2, Oas3, Oat, Obscn, Ociad1, Ocrl, Odf2l, Oga, Ogdh, Ogn, Ogt, Ola1, Oplah, Orc3,
Orc4, Orc5, Ormdl1, Ormdl3, Osbp, Osbpl11, Osbpl1a, Osbpl3, Osbpl8, Osbpl9, Osgin2, Ostm1, Otud4, Otud7b, Oxa1l, Oxr1, Oxsm, Oxsr1, P2rx4, P2rx7, P2ry10b, P4ha1, P4hb, Pa2g4, Pabir1,
Pabpc1, Pacs2, Pacsin3, Paf1, Pafah1b1, Pah, Paip2, Pak2, Pakap, Palld, Pals1, Pam, Pank3, Pank4, Papola, Paqr3, Paqr7, Paqr9, Pard6b, Parl, Parp1, Parp11, Parp14, Parp3, Parp9,
Parpbp, Parvb, Parvg, Pask, Patj, Patl1, Patz1, Paxbp1, Paxip1, Pbk, Pbld1, Pbld2, Pbrm1, Pbx1, Pcbp1, Pcbp4, Pcca, Pcdh19, Pcdh7, Pcdhgc3, Pcf11, Pcgf2, Pcgf3, Pcgf5, Pcid2,
Pck1, Pclaf, Pcm1, Pcmt1, Pcmtd1, Pcnp, Pcnx1, Pcnx4, Pcx, Pcyox1, Pcyt2, Pdap1, Pdcd11, Pdcd4, Pdcd6, Pdcd6ip, Pdcl, Pde2a, Pde3a, Pde3b, Pde4b, Pde4d, Pde4dip, Pde7a, Pdgfa,
Pdgfc, Pdha1, Pdia3, Pdia6, Pdk1, Pdlim3, Pdlim5, Pdlim7, Pdp2, Pdpk1, Pdpr, Pds5a, Pds5b, Pdxk, Pdzd8, Pdzrn3, Pea15a, Peak1, Pecam1, Peg10, Peli1, Peli2, Per1, Perp, Pex1,
Pex19, Pfas, Pfdn1, Pfkl, Pfkm, Pfkp, Pggt1b, Pgm1, Pgm2l1, Pgp, Pgs1, Phaf1, Phc1, Phc2, Phc3, Phf10, Phf12, Phf20l1, Phf21a, Phf23, Phf3, Phf6, Phf8, Phip, Phkb,
Phlda1, Phldb2, Phlpp1, Phlpp2, Phtf1, Phtf2, Phykpl, Pi4k2b, Pi4ka, Pi4kb, Pias1, Pias4, Picalm, Piezo1, Piga, Pigk, Pigq, Pigr, Pigw, Pigx, Pik3ap1, Pik3c2a, Pik3c2b, Pik3c3, Pik3ca,
Pik3cb, Pik3cd, Pik3r1, Pik3r3, Pikfyve, Pim1, Pip4k2a, Pip4k2c, Pip4p1, Pip4p2, Pip5k1a, Pip5k1b, Pip5k1c, Pitpnb, Pitpnm1, Pitpnm2, Piwil2, Pja2, Pkd1, Pkd2, Pkmyt1, Pkn2, Pkp1, Pkp4, Plagl2,
Plau, Plcb4, Plcg1, Plcl2, Plcxd1, Plcxd2, Pld1, Pld4, Plec, Plekha1, Plekha2, Plekha3, Plekha5, Plekha6, Plekha8, Plekhb2, Plekhf2, Plekhh2, Plekhm2, Plekhm3, Plekho2, Plg, Plgrkt, Plin2, Plk2,
Plod2, Plpp1, Plrg1, Plxna1, Plxnd1, Pml, Pmp22, Pms2, Pnisr, Pnkd, Pnn, Pnp, Pnpla8, Pnpo, Pofut1, Poglut1, Pogz, Pola1, Pola2, Pole2, Pole4, Polh, Polk, Polq, Polr1a,
Polr2a, Polr2b, Polr2f, Polr3c, Pomp, Pomt1, Pon1, Popdc1, Por, Porcn, Pou2f1, Pou2f2, Pou5f2, Ppa2, Ppara, Ppfia1, Ppfibp1, Ppib, Ppic, Ppig, Ppil1, Ppil2, Ppil3, Ppip5k2, Ppl,
Ppm1a, Ppm1f, Ppm1g, Ppm1h, Ppm1k, Ppme1, Ppp1ca, Ppp1r10, Ppp1r11, Ppp1r12a, Ppp1r15b, Ppp1r18, Ppp1r3b, Ppp1r3c, Ppp1r9a, Ppp2ca, Ppp2r1b, Ppp2r2a, Ppp2r2d, Ppp2r3a, Ppp2r5a, Ppp2r5c, Ppp2r5d, Ppp2r5e, Ppp3ca,
Ppp3cb, Ppp3cc, Ppp3r1, Ppp4r2, Ppp4r3b, Ppp5c, Ppp6c, Ppp6r1, Ppp6r3, Ppt1, Ppwd1, Prag1, Prdm1, Prdm15, Prdm2, Prdx2, Prdx6, Prex1, Prkaa2, Prkab2, Prkacb, Prkag2, Prkar1a, Prkar2a, Prkcb,
Prkcd, Prkci, Prkcq, Prkcsh, Prkd3, Prkdc, Prkra, Prkx, Prlr, Prmt2ip, Prmt6, Prmt9, Pros1, Proser1, Prox1, Prpf18, Prpf19, Prpf38b, Prpf40a, Prpf4b, Prpf6, Prpf8, Prpsap1, Prr11, Prr12,
Prr14l, Prrc2a, Prrc2b, Prrc2c, Prrg4, Prrx1, Prune1, Prune2, Prxl2b, Psap, Psd4, Psip1, Psma1, Psma6, Psmb1, Psmb2, Psmb4, Psmb8, Psmc2, Psmc3, Psmc4, Psmc5, Psmd1, Psmd10, Psmd12,
Psmd13, Psmd14, Psmd6, Psmd7, Psmd8, Psmd9, Psme3, Psme4, Psmg1, Pspc1, Pstpip2, Ptafr, Ptar1, Ptbp1, Ptbp2, Ptbp3, Ptch1, Ptdss1, Ptdss2, Pten, Ptgfrn, Ptgr3, Ptgs1, Ptk2b, Ptpa,
Ptpn1, Ptpn11, Ptpn14, Ptpn2, Ptpn21, Ptpn22, Ptpn23, Ptpn3, Ptpn4, Ptpn6, Ptpn9, Ptpra, Ptprb, Ptprc, Ptpre, Ptprf, Ptprg, Ptprj, Ptprs, Puf60, Pum2, Pura, Purb, Purg, Pus3,
Pwp1, Pwwp3a, Pxdn, Pxmp4, Pxn, Pycard, Pycr3, Pyroxd1, Pzp2, Qars1, Qdpr, Qki, Qng1, Qrich1, Qser1, Qsox1, R3hdm1, R3hdm2, Rab11a, Rab11fip2, Rab12, Rab14, Rab18, Rab1a, Rab21,
Rab22a, Rab2a, Rab31, Rab33b, Rab35, Rab39a, Rab3a, Rab3ip, Rab40c, Rab43, Rab5if, Rab8a, Rabep1, Rabgap1, Rabgap1l, Rabggtb, Rabif, Rac1, Racgap1, Rack1, Rad21, Rad23b, Rad50, Rad51c, Rad54b,
Rad54l2, Rad9b, Raf1, Ralbp1, Ralgapa1, Ralgapa2, Ralgapb, Ranbp2, Ranbp3, Rangap1, Rap1a, Rap1b, Rap1gds1, Rap2c, Rapgef2, Rapgef4, Rapgef6, Raph1, Rapsn, Rars1, Rasa1, Rasa3, Rasa4, Rasal2, Rasgef1b,
Rasgrp1, Rassf2, Rassf3, Rassf5, Raver1, Rb1cc1, Rbak, Rbbp5, Rbbp6, Rbbp7, Rbl1, Rbl2, Rbm12, Rbm14, Rbm17, Rbm25, Rbm26, Rbm28, Rbm3, Rbm33, Rbm38, Rbm4, Rbm45, Rbm47, Rbm4b,
Rbm5, Rbm6, Rbm8a, Rbms1, Rbms3, Rbpj, Rbsn, Rc3h1, Rc3h2, Rcan1, Rcan3, Rcbtb2, Rcn1, Rcn2, Rcor1, Rcor3, Rdh11, Rdh7, Rdx, Reck, Reep3, Reep4, Reep5, Reep6, Relch,
Rell1, Repin1, Reps1, Rere, Resf1, Rest, Retreg2, Retsat, Rev1, Rev3l, Rex1bd, Rexo1, Rfc1, Rfc3, Rfesd, Rfk, Rfx7, Rgl1, Rgma, Rgmb, Rgp1, Rgs16, Rgs2, Rhbdd1, Rhobtb1,
Rhobtb3, Rhoq, Rhot1, Ric1, Ric8b, Rictor, Rif1, Rigi, Rin3, Riok3, Ripk1, Ripk4, Rlf, Rlim, Rmdn1, Rmnd5a, Rmnd5b, Rmp64, Rnd3, Rnf10, Rnf103, Rnf11, Rnf111, Rnf114, Rnf115,
Rnf121, Rnf13, Rnf139, Rnf141, Rnf144b, Rnf146, Rnf150, Rnf168, Rnf19a, Rnf2, Rnf213, Rnf216, Rnf220, Rnf31, Rnf38, Rnf40, Rnf41, Ro60, Rock1, Rock2, Rora, Rpa1, Rpa3, Rpain, Rpap2,
Rpgrip1l, Rpl13a, Rpl18, Rpl22, Rpl27a, Rpl34, Rpl4, Rpl7l1, Rpl8, Rplp0, Rprd1b, Rprd2, Rps13, Rps15a, Rps27l, Rps3, Rps6ka1, Rps6ka3, Rps6ka4, Rps6kb1, Rps6kc1, Rptor, Rpusd4, Rraga, Rragc,
Rragd, Rras2, Rrbp1, Rreb1, Rrm1, Rrn3, Rrp12, Rrp36, Rsad2, Rsbn1l, Rsph9, Rspo2, Rspry1, Rsrc2, Rtcb, Rtn3, Rtn4, Rubcn, Rufy2, Runx1, Runx1t1, Runx3, Rusc2, Ruvbl1, Ruvbl2,
Rxra, Rxrb, Ryr1, S100a16, S100a4, S100pbp, S1pr2, S1pr4, Saa4, Sack1d, Sacm1l, Sacs, Sae1, Safb, Safb2, Sall2, Samd4, Samd4b, Samd8, Samd9l, Samhd1, Samm50, Samtor, Sap130, Sap30,
Sar1a, Sar1b, Saraf, Sarnp, Sars1, Sash1, Satb1, Sbds, Sbf1, Sbk1, Sbno1, Sbno2, Sc5d, Scaf11, Scaf4, Scai, Scamp1, Scamp2, Scap, Scara3, Scara5, Scarb1, Scarb2, Sccpdh, Scd1,
Scd2, Scfd1, Scly, Scml4, Scn5a, Scp2, Scrib, Scrn1, Scx, Scyl1, Scyl2, Sdc2, Sdc4, Sdcbp, Sdcbp2, Sdf2, Sdf4, Sdha, Sdhb, Sdhd, Sds, Sec14l1, Sec16a, Sec22b, Sec23a,
Sec23ip, Sec24b, Sec24c, Sec31a, Sec61a1, Sec62, Sec63, Secisbp2l, Seh1l, Sel1l, Selenbp1, Selenbp2, Selenof, Selenoo, Sell, Selp, Selplg, Sem1, Sema3a, Sema3d, Sema4c, Sema4d, Sema4g, Sema7a, Senp1,
Senp3, Senp6, Senp7, Sephs1, Sephs2, Sepsecs, Septin11, Septin2, Septin6, Septin7, Septin8, Septin9, Serac1, Serinc1, Serinc3, Serinc5, Serpina3k, Serpina3n, Serpinb9, Serpine2, Serpinf1, Serpinf2, Sertad2, Sesn1, Sesn2,
Sesn3, Set, Setbp1, Setd1b, Setd2, Setd5, Setd7, Setx, Sf1, Sf3a1, Sf3b1, Sf3b2, Sf3b3, Sfi1, Sfmbt1, Sfpq, Sfrp2, Sfswap, Sft2d2, Sgca, Sgcd, Sgcg, Sgms1, Sgpl1, Sgta,
Sh2b1, Sh2b3, Sh3bgr, Sh3bgrl, Sh3bgrl2, Sh3bp4, Sh3bp5, Sh3d19, Sh3gl1, Sh3glb1, Sh3glb2, Sh3kbp1, Sh3pxd2a, Shb, Shcbp1, Shf, Shmt1, Shoc2, Shprh, Shroom2, Shtn1, Siae, Siah2, Sidt2, Siglec1,
Sigmar1, Sik1, Sik2, Sik3, Sike1, Sipa1l2, Sirpa, Sirt7, Six4, Skap1, Skap2, Ski, Skic3, Skida1, Skil, Skp2, Slamf1, Slamf6, Slamf7, Slc10a7, Slc11a2, Slc12a2, Slc12a4, Slc13a3, Slc15a4,
Slc16a1, Slc16a12, Slc16a3, Slc16a6, Slc17a2, Slc17a4, Slc17a6, Slc19a1, Slc20a1, Slc25a12, Slc25a13, Slc25a16, Slc25a17, Slc25a22, Slc25a25, Slc25a3, Slc25a30, Slc25a36, Slc25a37, Slc25a4, Slc25a42, Slc25a44, Slc25a46, Slc25a48, Slc25a5,
Slc26a2, Slc27a1, Slc27a2, Slc27a4, Slc29a3, Slc2a2, Slc2a3, Slc30a1, Slc30a4, Slc30a5, Slc30a7, Slc30a9, Slc35a1, Slc35b2, Slc35b4, Slc35c1, Slc35d1, Slc35e1, Slc35e2, Slc35g1, Slc36a1, Slc36a4, Slc37a3, Slc38a1, Slc38a12,
Slc38a3, Slc39a10, Slc39a3, Slc39a4, Slc39a7, Slc39a9, Slc3a1, Slc41a1, Slc41a2, Slc43a2, Slc44a2, Slc48a1, Slc49a4, Slc4a2, Slc4a7, Slc5a3, Slc6a13, Slc6a6, Slc71a2, Slc72a1, Slc7a2, Slc9a6, Slc9a8, Slc9a9, Slco1a1,
Slco1b2, Slco4a1, Slf2, Slfn1, Slk, Slmap, Sltm, Smad1, Smad2, Smad5, Smap1, Smap2, Smarca2, Smarca4, Smarca5, Smarcad1, Smarcb1, Smarcc1, Smarcc2, Smc1a, Smc2, Smc3, Smc4, Smc5, Smc6,
Smdt1, Smg1, Smg6, Smg7, Smg9, Smim10l1, Smim15, Smim8, Smn1, Smox, Smpd2, Smpd4, Smtn, Smurf2, Smyd2, Snai1, Snap23, Snapin, Snd1, Snip1, Snrk, Snrnp200, Snrnp25, Snrnp48, Snrpa1,
Snrpd3, Snta1, Snw1, Snx1, Snx14, Snx16, Snx17, Snx18, Snx2, Snx25, Snx4, Snx6, Snx8, Soat1, Soat2, Sobp, Socs3, Socs4, Socs5, Sod3, Son, Sorbs2, Sord, Sort1, Sos1,
Sos2, Sowahc, Sp1, Sp3, Sp4, Spag5, Spag9, Sparc, Spast, Spata13, Spata2l, Spc24, Spcs1, Spcs2, Spcs3, Specc1, Specc1l, Spen, Spg11, Sphk2, Spi1, Spin1, Spint2, Spire1, Spn,
Spock2, Spopl, Spp1, Sppl2a, Sppl3, Spred1, Spry4, Spryd3, Spryd7, Spsb1, Sptan1, Sptbn1, Sptbn2, Spty2d1, Sqle, Sqor, Sqstm1, Sra1, Srcap, Srebf1, Srek1, Srek1ip1, Srf, Srgap3, Srp19,
Srp68, Srp72, Srpk1, Srpk2, Srprb, Srpx2, Srrm1, Srrm2, Srrt, Srsf1, Srsf11, Srsf3, Srsf6, Srsf9, Ssc5d, Ssh1, Ssh2, Ssh3, Ssr1, Ssr3, Ssrp1, Sstr2, St18, St3gal5, St6gal1,
St8sia1, St8sia4, Stab1, Stag2, Stam2, Stard13, Stard3nl, Stard4, Stard7, Stard9, Stat1, Stat3, Stat4, Stat5b, Stat6, Stau1, Stbd1, Stc1, Steap2, Steap3, Steap4, Stil, Stim2, Stk11, Stk17b,
Stk24, Stk35, Stk38, Stk38l, Stk39, Stk40, Strbp, Strn4, Stt3a, Stt3b, Stx11, Stx17, Stx3, Stx5a, Stx6, Stxbp1, Stxbp2, Suco, Sugp1, Sugt1, Sulf1, Sulf2, Supt16, Supt20, Supt5,
Supt6, Supt7l, Supv3l1, Surf6, Susd6, Suz12, Svil, Swap70, Syap1, Syf2, Sympk, Sync, Syne1, Syne2, Syne3, Synj1, Synj2, Synj2bp, Synpo2, Synrg, Sytl1, Sytl2, Syvn1, Tab2, Tab3,
Tacc1, Tacc2, Tada2b, Taf1, Taf1b, Taf3, Taf4, Taf5l, Taf6, Taf7, Tango2, Tank, Taok1, Taok3, Tapbp, Tardbp, Tars1, Tars3, Tasor, Tasor2, Tat, Tax1bp1, Tbc1d1, Tbc1d14, Tbc1d16,
Tbc1d23, Tbc1d2b, Tbc1d30, Tbc1d32, Tbc1d4, Tbcd, Tbcel, Tbk1, Tbkbp1, Tbl1xr1, Tbl2, Tbl3, Tbp, Tbx1, Tbx15, Tbx21, Tceanc2, Tcerg1, Tcf12, Tcf20, Tcf25, Tcf4, Tcf7, Tcf7l2, Tcof1,
Tcp1, Tcp11l1, Tdo2, Tdrd7, Tead4, Tecr, Tent2, Tent4a, Tent4b, Tent5a, Tent5c, Terf1, Tes, Tes3-ps, Tet1, Tet2, Tet3, Tex10, Tex2, Tex261, Tfip11, Tfrc, Tgds, Tgfb1, Tgfb3,
Tgfbi, Tgfbr1, Tgfbr2, Tgif2, Thap12, Thbs1, Thoc2, Thra, Thsd7a, Tia1, Tial1, Tiam2, Tigd2, Timm13, Timm8b, Tinagl1, Tiprl, Tirap, Tjp1, Tkfc, Tkt, Tlcd1, Tle3, Tle4, Tle5,
Tlk1, Tlk2, Tln1, Tln2, Tlr7, Tlr9, Tm2d3, Tm6sf2, Tm9sf1, Tm9sf3, Tm9sf4, Tmbim1, Tmbim4, Tmbim6, Tmc6, Tmcc1, Tmco1, Tmed3, Tmed8, Tmed9, Tmeff1, Tmem101, Tmem106a, Tmem106b, Tmem120b,
Tmem128, Tmem129, Tmem131, Tmem135, Tmem147, Tmem156, Tmem161a, Tmem165, Tmem170, Tmem175, Tmem176b, Tmem179b, Tmem18, Tmem184b, Tmem186, Tmem205, Tmem209, Tmem229b, Tmem245, Tmem248, Tmem259, Tmem263, Tmem39a, Tmem41a, Tmem43,
Tmem47, Tmem50a, Tmem59, Tmem63b, Tmem64, Tmem65, Tmem67, Tmem70, Tmem71, Tmem87b, Tmem94, Tmod1, Tmpo, Tmprss6, Tmsb4x, Tmt1a, Tmtc2, Tnc, Tnf, Tnfaip3, Tnfaip8l2, Tnfrsf13c, Tnfrsf1a, Tnfrsf1b, Tnfrsf26,
Tnfrsf4, Tnfrsf9, Tnfsf10, Tnfsf9, Tnik, Tnip3, Tnks, Tnks2, Tnnt2, Tnpo2, Tnpo3, Tnrc18, Tnrc6a, Tnrc6b, Tnrc6c, Tns1, Tns2, Tns3, Tob2, Toe1, Togaram1, Tollip, Tom1l1, Tomm34, Tomm70a,
Top1, Top2a, Top2b, Top3b, Topbp1, Topors, Tor1a, Tor1aip1, Tor4a, Tox, Tox4, Tpbg, Tpcn1, Tpi1, Tpm1, Tpm3, Tpm4, Tpp1, Tpp2, Tpr, Tpst2, Tpx2, Trabd, Trabd2b, Traf1,
Traf3, Traf6, Traf7, Trak1, Trak2, Tram1, Tram2, Trap1, Trappc8, Trappc9, Trib2, Trib3, Trim2, Trim21, Trim23, Trim25, Trim26, Trim3, Trim30a, Trim32, Trim33, Trim37, Trim44, Trim56, Trim65,
Trim72, Trim8, Trio, Triobp, Trip11, Trip12, Trit1, Trmt10a, Trmt10c, Trmt1l, Trp53bp1, Trp53inp1, Trp53inp2, Trp63, Trpm7, Trrap, Tsc1, Tsc2, Tsc22d1, Tsc22d2, Tshz1, Tshz3, Tspan32, Tspan5, Tspan9,
Tspyl1, Tsr1, Tstd2, Ttc13, Ttc14, Ttc36, Ttc38, Ttc8, Ttc9, Tti2, Ttk, Ttll4, Ttll5, Ttll7, Ttn, Ttpa, Ttpal, Ttr, Ttyh2, Tuba4a, Tubb2a, Tubb5, Tubgcp2, Tuft1, Tulp4,
Tut4, Tut7, Twf1, Twsg1, Txndc11, Txndc16, Txndc5, Txndc9, Txnip, Txnrd1, Tyk2, Tymp, Tyms, Tyrobp, U2af1, U2surp, Uba1, Uba2, Uba3, Uba5, Uba52rt, Uba6, Ubac2, Ubap1, Ubap2,
Ubap2l, Ubash3a, Ubash3b, Ubc, Ube2b, Ube2d1, Ube2d3, Ube2e1, Ube2f, Ube2g1, Ube2j1, Ube2k, Ube2z, Ube3a, Ube3b, Ube3c, Ube4a, Ube4b, Ubl3, Ublcp1, Ubn2, Ubp1, Ubqln2, Ubr2, Ubr3,
Ubr4, Ubr5, Ubr7, Ubtd1, Ubtd2, Ubtf, Ubxn4, Ubxn7, Uchl5, Uckl1, Ucp2, Ufl1, Ugcg, Ugdh, Uggt1, Ugt2a3, Ugt2b1, Uhmk1, Uhrf2, Ulk1, Ulk2, Unc119b, Unk, Upp1, Upp2,
Uqcc4, Uqcrc1, Uqcrc2, Uqcrh, Urb2, Uroc1, Urod, Usf2, Usf3, Uso1, Usp1, Usp10, Usp11, Usp12, Usp13, Usp14, Usp15, Usp24, Usp25, Usp3, Usp31, Usp33, Usp34, Usp36, Usp37,
Usp38, Usp4, Usp40, Usp42, Usp44, Usp47, Usp49, Usp5, Usp7, Usp8, Usp9x, Uspl1, Utp11, Utp14b, Utp18, Utp20, Utp25, Utrn, Uty, Uxs1, Vamp3, Vangl1, Vapb, Vars1, Vav3,
Vcam1, Vcan, Vcf1, Vcl, Vcpip1, Vdac2, Vdr, Vegfc, Vezf1, Vezt, Vgll4, Vipas39, Virma, Vldlr, Vmp1, Vnn1, Vps13a, Vps13b, Vps13c, Vps13d, Vps28, Vps29, Vps33a, Vps36, Vps37a,
Vps39, Vps41, Vps4b, Vps54, Vps9d1, Vrk2, Vta1, Vwa5a, Wac, Wapl, Wasf2, Washc4, Washc5, Wasl, Wbp11, Wbp1l, Wbp2, Wdfy1, Wdfy2, Wdfy3, Wdfy4, Wdr1, Wdr13, Wdr26, Wdr33,
Wdr36, Wdr37, Wdr44, Wdr45, Wdr45b, Wdr47, Wdr48, Wdr6, Wdr73, Wdr75, Wdr77, Wdr82, Wdtc1, Wfs1, Wipf1, Wipi1, Wipi2, Wiz, Wnk1, Wnt9a, Wrnip1, Wsb1, Wwc1, Wwp1, Wwtr1,
Xab2, Xaf1, Xbp1, Xdh, Xiap, Xkr5, Xpnpep3, Xpo1, Xpo4, Xpo5, Xpo6, Xpo7, Xpot, Xpr1, Xrn2, Yap1, Yars1, Ybx3, Yeats2, Yeats4, Yes1, Yif1b, Yipf2, Yipf6, Ykt6,
Ylpm1, Yme1l1, Yod1, Ypel5, Ythdc1, Ythdf1, Ythdf3, Ywhab, Ywhah, Ywhaq, Ywhaz, Yy1, Zbed6, Zbtb10, Zbtb11, Zbtb18, Zbtb20, Zbtb25, Zbtb26, Zbtb3, Zbtb33, Zbtb34, Zbtb35, Zbtb37, Zbtb38,
Zbtb39, Zbtb41, Zbtb42, Zbtb43, Zbtb45, Zbtb47, Zbtb7a, Zbtb7b, Zbtb7c, Zc2hc1c, Zc3h12a, Zc3h13, Zc3h14, Zc3h18, Zc3h6, Zc3h7a, Zc3hav1, Zc3hav1l, Zcchc14, Zcchc2, Zcchc7, Zcchc9, Zdhhc14, Zdhhc17, Zdhhc18,
Zdhhc21, Zdhhc3, Zdhhc5, Zdhhc6, Zdhhc8, Zdhhc9, Zeb1, Zeb2, Zer1, Zfand3, Zfand4, Zfand5, Zfc3h1, Zfhx3, Zfhx4, Zfp1, Zfp106, Zfp113, Zfp12, Zfp120, Zfp141, Zfp146, Zfp148, Zfp160, Zfp182,
Zfp207, Zfp217, Zfp219, Zfp24, Zfp26, Zfp263, Zfp266, Zfp273, Zfp275, Zfp280c, Zfp281, Zfp292, Zfp319, Zfp362, Zfp367, Zfp36l1, Zfp384, Zfp386, Zfp407, Zfp410, Zfp445, Zfp451, Zfp462, Zfp467, Zfp503,
Zfp516, Zfp518a, Zfp560, Zfp568, Zfp574, Zfp58, Zfp597, Zfp608, Zfp609, Zfp62, Zfp638, Zfp644, Zfp646, Zfp652, Zfp654, Zfp664, Zfp68, Zfp697, Zfp708, Zfp710, Zfp715, Zfp746, Zfp748, Zfp760, Zfp770,
Zfp799, Zfp809, Zfp827, Zfp830, Zfp84, Zfp85, Zfp869, Zfp871, Zfp91, Zfp92, Zfp938, Zfp943, Zfp948, Zfp949, Zfp950, Zfpm1, Zfr, Zfta, Zfx, Zfyve16, Zfyve26, Zfyve27, Zfyve9, Zhx2, Zhx3,
Zkscan1, Zkscan3, Zkscan8, Zmat1, Zmat3, Zmiz1, Zmiz2, Zmpste24, Zmym1, Zmym2, Zmym3, Zmym4, Zmym6, Zmynd11, Zmynd8, Znrf2, Znrf3, Zpr1, Zrsr2, Zscan2, Zswim4, Zswim8, Zwint, Zxdc, Zyx,
Zzef1, Zzz3

Targets supported by HITS-CLIP, qCLASH (22):
- Ankrd13c (ankyrin repeat domain 13c)
- Tmem127 (transmembrane protein 127)
- Gnai2 (G protein subunit alpha i2)
- Hectd1 (HECT domain E3 ubiquitin protein ligase 1)
- Tnpo1 (transportin 1)
- Hif3a (hypoxia inducible factor 3, alpha subunit)
- mt-Cytb (cytochrome b, mitochondrial)
- Irf2bp2 (interferon regulatory factor 2 binding protein 2)
- Nf1 (neurofibromin 1)
- Slain2 (SLAIN motif family, member 2)
- Ago3 (argonaute RISC catalytic subunit 3)
- Slc35a2 (solute carrier family 35 (UDP-galactose transporter), member A2)
- Rnf19b (ring finger protein 19B)
- Nisch (nischarin)
- Hus1 (HUS1 checkpoint clamp component)
- Pptc7 (PTC7 protein phosphatase homolog)
- Eef2 (eukaryotic translation elongation factor 2)
- Kif11 (kinesin family member 11)
- Hectd4 (HECT domain E3 ubiquitin protein ligase 4)
- Ccnt2 (cyclin T2)
- Strn (striatin, calmodulin binding protein)
- Rbm42 (RNA binding motif protein 42)

Targets supported by qCLASH (13):
- Pgk1 (phosphoglycerate kinase 1)
- Exosc5 (exosome component 5)
- Pax5 (paired box 5)
- Med25 (mediator complex subunit 25)
- Capza1 (capping actin protein of muscle Z-line subunit alpha 1)
- Cd2ap (CD2-associated protein)
- Ipo4 (importin 4)
- Pck2 (phosphoenolpyruvate carboxykinase 2 (mitochondrial))
- Ranbp1 (RAN binding protein 1)
- Slc7a5 (solute carrier family 7 (cationic amino acid transporter, y+ system), member 5)
- Arid3a (AT-rich interaction domain 3A)
- Npm1 (nucleophosmin 1)
- Snrpb (small nuclear ribonucleoprotein B)

microRNA: mmu-miR-210-3p
